GO term: middle ear morphogenesis
Species: Rattus norvegicus
Database: Gene Ontology annotations
Description: The process in which the anatomical structures of the middle ear are generated and organized. The middle ear is the air-filled cavity within the skull of vertebrates that lies between the outer ear and the inner ear. It is linked to the pharynx (and therefore to outside air) via the Eustachian tube and in mammals contains the three ear ossicles, which transmit auditory vibrations from the outer ear (via the tympanum) to the inner ear (via the oval window).
Identifier: GO:0042474
Parent terms: is a embryonic morphogenesis; part of ear morphogenesis
Aspect: biological process
Evidence codes: IEA electronic annotation; ISO sequence orthology; ISS sequence or structural similarity

Genes annotated directly (8):
- Ednra (endothelin receptor type A): involved in, ISO
- Enpp1 (ectonucleotide pyrophosphatase/phosphodiesterase 1): involved in, ISO
- Gsc (goosecoid homeobox): involved in, IEA; ISO
- Nog (noggin): involved in, ISO
- Osr1 (odd-skipped related transcription factor 1): involved in, ISS; ISO
- Osr2 (odd-skipped related transcription factor 2): involved in, ISS; ISO
- Six1 (SIX homeobox 1): acts upstream of or within, ISO | involved in, IEA
- Six2 (SIX homeobox 2): acts upstream of or within, ISO | involved in, IEA

Genes annotated directly: acts upstream of or within, ISO (19):
- Nkx3-2 (NK3 homeobox 2)
- Msx1 (msh homeobox 1)
- Tshz1 (teashirt zinc finger homeobox 1)
- Tbx1 (T-box transcription factor 1)
- Eya1 (EYA transcriptional coactivator and phosphatase 1)
- Eya4 (EYA transcriptional coactivator and phosphatase 4)
- Edn1 (endothelin 1)
- Insig2 (insulin induced gene 2)
- Insig1 (insulin induced gene 1)
- Naglu (N-acetyl-alpha-glucosaminidase)
- Rpl38 (ribosomal protein L38)
- Hoxa2 (homeobox A2)
- Myc (MYC proto-oncogene, bHLH transcription factor)
- A2ml1 (alpha-2-macroglobulin-like 1)
- Prkra (protein activator of interferon induced protein kinase EIF2AK2)
- Gas1 (growth arrest-specific 1)
- Fgfr1 (Fibroblast growth factor receptor 1)
- Prrx2 (paired related homeobox 2)
- Prrx1 (paired related homeobox 1)
